Organism: Homo sapiens
Source: Enrichr library Elsevier Pathway Collection
Set type: genes taking part in a curated pathway
Resource: http://www.transgene.ru/disease-pathways/

Genes (25):
PRF1, BID, CYCS, TOP2B, DDIT3, CAV1, BBC3, TNFRSF1A, CASP8, DFFA, BAX, ATF4, CASP9, MAP1LC3B, BCL2L1, DFFB, FAS, MMP7, GZMB, CASP12, TNF, BCL2, CASP3, FADD, FASLG

Gene list: Alveolar Epithelial Cell Apoptosis in COPD
